Organism: Rattus norvegicus
Source: Rat Genome Database disease ontology annotations
Evidence codes: ISO sequence orthology

Genes annotated directly (1):
- Man1b1 (mannosidase, alpha, class 1B, member 1): ISO from OMIM; ISO from ClinVar PMID:16199547

Disease: Rafiq syndrome
An autosomal recessive intellectual developmental disorder that is characterized by variably impaired intellectual and motor development, a characteristic facial dysmorphism, truncal obesity, and hypotonia and that has material basis in homozygous mutation in the MAN1B1 gene on chromosome 9q34.
Identifier: DOID:0081097
Synonyms: CDG2U; MAN1B1-CDG; MAN1B1-RELATED CONDITION; MAN1B1-RELATED DISORDER; Mental Retardation, Autosomal Recessive 15; MRT15
Parent terms: is a autosomal recessive intellectual developmental disorder
